GOLGA2P7 (Homo sapiens): relations recorded in curated interaction databases

GOLGA2P7 interacts with TRIM25 (BioGRID) [PMID 29117863].